Curated Gene Ontology annotations of one organism
Evidence codes: EXP inferred from experiment; ISS sequence or structural similarity

host cell Golgi apparatus (cellular component, GO:0044177)
- 8 (Tegument protein UL51 homolog): located in, ISS
- 11 (Tegument protein VP22): located in, ISS

host cell cytoplasm (cellular component, GO:0030430)
- 8: located in, ISS
- 11: located in, ISS
- 13 (Tegument protein UL47 homolog): located in, ISS

host cell nucleus (cellular component, GO:0042025)
- 11: located in, ISS
- 12 (Tegument protein VP16 homolog): located in, ISS
- 13: located in, ISS

host cell plasma membrane (cellular component, GO:0020002)
- 14 (Tegument protein UL46 homolog): located in, ISS

viral tegument (cellular component, GO:0019033)
- 8: located in, ISS
- 11: located in, ISS
- 12: located in, ISS
- 13: located in, ISS
- 14: located in, ISS

thymidine kinase activity (molecular function, GO:0004797)
- TK (Thymidine kinase): enables, EXP PMID:14527394

DNA-templated viral transcription (biological process, GO:0039695)
- 12: involved in, ISS

Organism: Equine herpesvirus type 4 (strain 1942)
